# DNA-templated transcription

Organism: Saccharomyces cerevisiae S288C
Source: Gene Ontology annotations
Aspect: biological process
Evidence codes: IDA direct assay; IEA electronic annotation; NAS non-traceable author statement

The synthesis of an RNA transcript from a DNA template.

Genes annotated directly (21):
- YNG1 (Yng1p): involved in, NAS PMID:17157260
- HST3 (NAD-dependent histone deacetylase HST3): involved in, IDA PMID:31167142
- NTO1 (Nto1p): involved in, NAS PMID:17157260
- ARP4 (Arp4p): involved in, NAS PMID:24843044
- SWC4 (Swc4p): involved in, NAS PMID:24843044
- ACT1 (actin): involved in, NAS PMID:24843044
- ESA1 (NuA4 histone acetyltransferase complex catalytic subunit ESA1): involved in, NAS PMID:24843044
- EPL1 (Epl1p): involved in, NAS PMID:24843044
- EAF1 (Eaf1p): involved in, NAS PMID:24843044
- HST4 (NAD-dependent histone deacetylase HST4): involved in, IDA PMID:31167142
- TRA1 (histone acetyltransferase TRA1): involved in, NAS PMID:24843044
- EAF7 (Eaf7p): involved in, NAS PMID:24843044
- SGV1 (cyclin-dependent serine/threonine protein kinase SGV1): involved in, IDA PMID:10982824
- EAF5 (Eaf5p): involved in, NAS PMID:24843044
- BUR2 (Bur2p): involved in, IDA PMID:10982824
- EAF3 (Eaf3p): involved in, NAS PMID:24843044
- SAS3 (histone acetyltransferase): involved in, NAS PMID:17157260
- EAF6 (Eaf6p): involved in, NAS PMID:17157260; NAS PMID:24843044
- YNG2 (histone acetyltransferase YNG2): involved in, NAS PMID:24843044
- YAF9 (YEATS domain-containing protein YAF9): involved in, NAS PMID:24843044
- TAF14 (TATA-binding protein-associated factor TAF14): involved in, NAS PMID:17157260

Genes annotated directly: involved in, IEA (60):
- ASG1 (Asg1p)
- BYE1 (Bye1p)
- CAT8 (DNA-binding transcription factor CAT8)
- CCL1 (TFIIH complex kinase subunit CCL1)
- CHA4 (Cha4p)
- DAL81 (Dal81p)
- DST1 (transcription elongation factor DST1)
- GAL4 (galactose-responsive transcription factor GAL4)
- HAL9 (Hal9p)
- HAP1 (Hap1p)
- HIR1 (Hir1p)
- HIR2 (Hir2p)
- INO80 (chromatin-remodeling ATPase INO80)
- MAL13 (transcription factor MAL13)
- MAL33 (transcription factor MAL33)
- PDR1 (drug-responsive transcription factor PDR1)
- PDR3 (drug-responsive transcription factor PDR3)
- PDR8 (Pdr8p)
- PPR1 (Ppr1p)
- PUL4 (Pul4p)
- PUT3 (Put3p)
- RDR1 (Rdr1p)
- RET1 (DNA-directed RNA polymerase III core subunit RET1)
- RPA12 (DNA-directed RNA polymerase I core subunit RPA12)
- RPA135 (DNA-directed RNA polymerase I core subunit RPA135)
- RPA190 (DNA-directed RNA polymerase I core subunit RPA190)
- RPA43 (DNA-directed RNA polymerase I subunit RPA43)
- RPA49 (DNA-directed RNA polymerase I subunit RPA49)
- RPB10 (DNA-directed RNA polymerase core subunit RPB10)
- RPB11 (DNA-directed RNA polymerase II core subunit RPB11)
- RPB2 (DNA-directed RNA polymerase II core subunit RPB2)
- RPB3 (DNA-directed RNA polymerase II core subunit RPB3)
- RPB5 (DNA-directed RNA polymerase core subunit RPB5)
- RPB7 (DNA-directed RNA polymerase II subunit RPB7)
- RPB8 (DNA-directed RNA polymerase core subunit RPB8)
- RPB9 (DNA-directed RNA polymerase II core subunit RPB9)
- RPC10 (DNA-directed RNA polymerase core subunit RPC10)
- RPC11 (DNA-directed RNA polymerase III core subunit RPC11)
- RPC19 (DNA-directed RNA polymerase core subunit RPC19)
- RPC25 (DNA-directed RNA polymerase III subunit RPC25)
- RPC37 (DNA-directed RNA polymerase III subunit C37)
- RPC40 (DNA-directed RNA polymerase core subunit RPC40)
- RPC82 (DNA-directed RNA polymerase III subunit C82)
- RPO21 (DNA-directed RNA polymerase II core subunit RPO21)
- RPO26 (DNA-directed RNA polymerase core subunit RPO26)
- RPO31 (DNA-directed RNA polymerase III core subunit RPO31)
- RPO41 (DNA-directed RNA polymerase)
- RSF2 (Rsf2p)
- SDD4 (Sdd4p)
- SEF1 (Sef1p)
- SSL1 (TFIIH/NER complex subunit SSL1)
- STB4 (Stb4p)
- STB5 (Stb5p)
- TBS1 (Tbs1p)
- TEA1 (Tea1p)
- TFB1 (TFIIH/NER complex subunit TFB1)
- TOG1 (Tog1p)
- YJL206C (uncharacterized protein)
- YKL222C (uncharacterized protein)
- YLR278C (uncharacterized protein)

Complexes and other annotated entities (3):
- NuA3 histone acetyltransferase complex: involved in, NAS PMID:17157260
- NuA4 histone acetyltransferase complex: involved in, NAS PMID:24843044
- BUR1-BUR2 kinase complex: involved in, IDA PMID:10982824

Further genes annotated to more specific terms (208):
CKA1, CDC36, DBP2, ELA1, TBF1, NPL6, NHP6B, TAF5, BUD27, RSC1, MOT1, SPT3, LDB7, CBC2, MCM5, RNT1, RRP7, SUS1, NSI1, TFC8, RSF1, ESS1, TAF1, SSL2, TOP2,
PAF1, TAF3, SWD3, TFB5, HTZ1, TFB4, IFH1, TOR1, NCB2, TEX1, RAD6, POP2, PFS2, STO1, RPC53, RSC2, TAF8, RRN10, REB1, MED11, RSC4, TFC1, RPB4, MED8, RPC17,
RPA14, SUB1, SPT4, NHP6A, NAB3, STH1, GRC3, RSC30, TFB3, HOT1, NRD1, CFT2, SSU72, HPR1, CKB2, RSC58, RRN3, RBA50, BDP1, PGD1, HIR3, MSS116, TAF7, NUT1, RRN9,
SUP45, CSE2, MPE1, TFG2, RPA34, SET3, TFC7, PTI1, TAF9, FIP1, TFC6, CCR4, RRN6, SRB7, CHD1, TAF2, THO1, TFC3, TYE7, CFT1, HHT1, BRF1, TAF12, ARP7, ISW1,
NUT2, SPT2, SUB2, HHT2, MTF1, RSC9, RCO1, TFA2, KIN28, HTL1, THP1, TFG1, CTR9, HHF1, SPT15, BDF1, MED7, TOA1, YTH1, MED1, TOA2, RPD3, SOH1, TOP1, PZF1,
HFI1, RTR1, RTF1, CDC73, RSC8, MFT1, SWR1, POL5, RPC34, THO2, CKB1, SUA7, SRB2, NOT5, RRN5, YRA1, SPT16, FKH1, HPC2, ARP9, RGR1, TRI1, REF2, FPR1, SNF2,
THP2, ISW2, MED2, YSH1, TFB6, PTA1, RAD2, RSC3, SPT6, GRS1, GAL11, ELF1, MED6, ROX3, TFC4, PAP1, SET2, SRB4, YTA7, RAI1, RTT106, SRB5, PCF11, SYC1, SWD2,
TFB2, UAF30, TAF6, TAF10, SRB6, RPC31, RRN11, UTP22, RAT1, GLC7, TAF4, CKA2, RRN7, RTR2, TFA1, HMO1, BRE1, SPT5, CDC39, LEO1, GTR1, SEN1, SFH1, HCM1, RAD3,
SIN4, TAF13, MED4, HHF2, BUR6, SKN7, RTT102, TAF11

Identifier: GO:0006351
Synonyms: DNA-dependent transcription; transcription, DNA-dependent; transcription, DNA-templated
Parent terms: is a RNA biosynthetic process; part of gene expression
Child terms with annotated genes: promoter clearance during DNA-templated transcription (1); DNA-templated transcription initiation (117); DNA-templated transcription termination (69); DNA-templated transcription elongation (93); transcription by RNA polymerase I (48); transcription by RNA polymerase II (182); transcription by RNA polymerase III (35); mitochondrial transcription (5); mRNA transcription (5); snRNA transcription (4); sno(s)RNA transcription (10); rRNA transcription (49); tRNA transcription (19)
